Organism: Mus musculus
Source: UniBind robust binding sites (part 1 of 2)
Method: ChIP-seq peaks with a well-placed motif match, within 1000 bases of a transcription start site; from most of the collection's experiments

Genes with a site, most supported first (5179):
Gm5694, Pcmtd1, Ppp1r42, Ncoa2, Gm37077, Gm5525, Phf3, Dst, Cnnm3, Sema4c, Gm37506, 1700066B17Rik, Tpp2, Slc39a10, Cavin2, Stat1, Gm29670, Hibch, Stk17b, ENSMUSG00000100309, Spats2l, Clk1, ENSMUSG00000100202, Cflar, Mpp4,
Fzd7, Gm38125, Klf7, Akr1cl, Acadl, Gm16076, ENSMUSG00000094655, ENSMUSG00000094050, Tmbim1, Cnppd1, Retreg2, Gmppa, ENSMUSG00000099561, Htr2b, Gm37914, Ptma, Gm37152, Gm29097, Hjurp, Gm28086, Gm22089, D2hgdh, Gm53038, Phlpp1, Gm20753,
Dsel, Gm28189, Rab3gap1, Zranb3, R3hdm1, Elk4, Btg2, Gm38140, Kdm5b, Ppp1r12b, ENSMUSG00000097113, Gm28501, Nek7, Gm37470, Cfh, Gm18751, ENSMUSG00000096851, Gm37671, Gm15479, Shcbp1l, Rnasel, C230024C17Rik, A830008E24Rik, Cep350, ENSMUSG00000102833,
Tor1aip2, Gm24988, Zbtb37, Gas5, Gm26224, Gm22357, Gm22489, Gm37638, Fmo2, Gm2343, Scyl3, ENSMUSG00000103383, Gm32569, Sft2d2, Adcy10, Creg1, Gm17976, Pou2f1, Gm26665, Gm7626, Pbx1, Atf6, ENSMUSG00000053925, Ppox, Alyref2,
ENSMUSG00000094668, Pex19, Dcaf8, Ifi204, Ifi211, Akt3, Cox20, ENSMUSG00000086350, Drc8, Gm37070, Gm37177, Dusp10, 1700056E22Rik, Gm37272, Gm37491, Gpatch2, ENSMUSG00000104394, Cenpf, Nek2, Gm38037, Gm15867, Sash1, Gm26674, Stx11, Aig1,
Gm40604, Cited2, Ccdc28a, ENSMUSG00000096977, Pde7b, Ahi1, Gm48385, Sgk1, Slc2a12, Mir7663, LOC139637970, Slc18b1, Vnn1, Akap7, Gm40617, L3mbtl3, Gm47908, Calhm6, Tspyl1, ENSMUSG00000046463, Marcks, Gm29245, Prdm1, Gm47379, Gprc6a,
Asf1a, Msl3l2, Gm36595, Serinc1, Smpdl3a, Ccdc138, Edar, ENSMUSG00000091184, Ddit4, Pcbd1, Ddx21, Gm31763, Gm47574, Arid5b, Cdk1, Ank3, Gstt2, Gatd3a, Gm47015, Tmem259, ENSMUSG00000095615, Sbno2, Stk11, Csnk1g2, Cactin,
BC025920, Nopchap1, Tcp11l2, Polr3b, ENSMUSG00000097309, Nr1h4, Bltp3b, Tmpo, Metap2, Gm48718, Gm48882, Btg1, Dcn, Dusp6, ENSMUSG00000112082, Gm34983, Gm36997, Ptprq, Csrp2, Atxn7l3b, ENSMUSG00000097185, Tbc1d15, Mdm2, Dyrk2, Gm47009,
ENSMUSG00000112716, Tbk1, Tafa2, Ctdsp2, ENSMUSG00000098057, Lrp1, Naca, Baz2a, Rbms2, Apon, Myl6, Rpl41, Rab5b, Or10i1-ps1, Pik3ip1, Gm12592, Gm11960, Zmat5, Ap1b1, Gm24958, ENSMUSG00000104880, Gm25142, Ccdc117, Urgcp, Etaa1,
ENSMUSG00000086468, Aftph, ENSMUSG00000093168, Ehbp1, ENSMUSG00000088010, Gm12065, Rtn4, Cimip6, ENSMUSG00000085772, Gm12111, Fgf18, Fbll1, Mat2b, ENSMUSG00000045877, Rpl9-ps2, Ifi47, ENSMUSG00000082116, Sqstm1, Hnrnph1, Aff4, Mir7671, Tnip1, G3bp1, Cnot8, Irgm2,
Iba57, Tom1l2, Drc3, Ncor1, Gm12949, ENSMUSG00000087120, ENSMUSG00000085170, Adprm, Sco1, Glp2r, Snord118, Gm12306, Per1, Wrap53, Trp53, Senp3, Tnfsf13os, Polr2a, Asgr2, Slc16a13, Slc25a11, Rnf167, Rpl23a-ps2, Pafah1b1, Rpa1,
Smyd4, Wdr81, Mir3971, Nxn, ENSMUSG00000088913, Coro6, Nek8, Tlcd1, ENSMUSG00000064540, ENSMUSG00000065676, Snord4a, ENSMUSG00000055072, Slfn14, ENSMUSG00000083932, Bcas3, Brip1, Brip1os, Rnft1, Dhx40, ENSMUSG00000095969, ENSMUSG00000099291, ENSMUSG00000104856, Dynll2, Nme1, Nme1-nme2,
Ankrd40, Mrpl27, Eme1, Mrpl45, Fbxl20, Psmd3, ENSMUSG00000085955, Wipf2, Gm11939, ENSMUSG00000086163, Gm12348, Mir7116, Hspb9, Becn1, Nbr1, Brca1, ENSMUSG00000064702, Tmem101, Grn, Hexim2, Cdc27, Myl4, Gm11622, Ern1, Cep95,
Ddx5, 1810010H24Rik, ENSMUSG00000099630, Wipi1, Prkar1a, Abca8a, Abca9, Abca6, Kcnj16, Gprc5c, Slc25a19, Grb2, Wbp2, Ubald2, Rhbdf2, Septin9, Sgsh, Slc26a11, ENSMUSG00000043993, Bahcc1, Pcyt2, ENSMUSG00000118499, ENSMUSG00000084597, Ubxn2a, ENSMUSG00000112404,
5033421B08Rik, Ttc32, Greb1, Adam17, Gm49586, Id2, Gm25408, Gm32443, Cbll1, Gm29541, Hbp1, 5430401H09Rik, Atxn7l1, F730043M19Rik, ENSMUSG00000052376, ENSMUSG00000113792, Ifrd1, Gm7008, Dnajb9, Mir5627, G2e3, Heatr5a, Sptssa, Eapp, ENSMUSG00000096349,
Brms1l, Mia2, Klhdc2, Sos2, ENSMUSG00000113302, ENSMUSG00000114005, 4930404H11Rik, Dhrs7, Ppm1a, Max, Sipa1l1, Numb, Gm47943, Mideas, Aldh6a1, Lin52, Gm17139, Tmed10, Gm47819, Tgfb3, Gm48008, Snw1, Gm47804, Gm26839, Gm48296,
Gm10432, Gm48586, Rps6ka5, Atxn3, Lgmn, Ddx24, Gm47650, Ccnk, Setd3, ENSMUSG00000113306, 5033406O09Rik, Akr1c14, Akr1c20, ENSMUSG00000053499, Klf6, Wdr37, Tbce, Gm48017, A530046M15Rik, Gm48776, Sfrp4, Gm19154, ENSMUSG00000105014, H2ac14-ps, ENSMUSG00000105238,
H2bc14, H1f5, H4c9, C230035I16Rik, H2bc8, H2ac8, ENSMUSG00000104771, Hfe, H1f1, Slc17a4, Gm11343, BC005537, ENSMUSG00000092093, Serpinb6b, Serpinb9, Tubb2a, Gm48703, Gm47734, Slc35b3, ENSMUSG00000096932, Smim13, Gm48570, Edn1, Sirt5, Rnf182,
Fgd3, Omd, Grk6, Smad5, ENSMUSG00000098328, ENSMUSG00000098614, ENSMUSG00000098732, ENSMUSG00000021557, Naa35, Gas1, Gm48488, Gm35333, ENSMUSG00000113257, Gm47602, Prxl2c, Zfp874a, Gm38307, Zfp874b, ENSMUSG00000113909, Gm23127, Glrx, Arsk, Skic3, 9330111N05Rik, Gm4211,
Adgrv1, Cetn3, Msh3, Dhfr, Jmy, AW495222, Gm36991, Poc5, Gm48881, ENSMUSG00000114348, Gm34388, Fcho2, Mast4, Erbin, Gm47851, Zswim6, Il6st, Slc38a9, Arl15, ENSMUSG00000093072, Hcn1, 4833420G17Rik, Rpp14, Pxk, Gm48370,
Fhit, ENSMUSG00000089785, Gm48595, Gm47779, Oxsm, Gm47794, Nr1d2, Kat6b, Gm26660, Gm32307, Gm47920, Actr8, Ankrd28, ENSMUSG00000065894, Ccser2, Ghitm, Gm17173, ENSMUSG00000086124, Gm15221, Gm48912, 4933425B07Rik, Gm49319, Cnih1, Gm48933, ENSMUSG00000115410,
Gm18811, Wdhd1, Socs4, Gm49150, Fbxo34, Gm49310, Naa30, Osgep, Apex1, Ndrg2, Trdd2, Abhd4, Ajuba, Pck2, Dcaf11, ENSMUSG00000053588, Psme1, Sap18, Mir3077, Gm33321, Cdadc1, ENSMUSG00000102151, Fdft1, Gata4, Zfp395,
Gulo, Ephx2, Bnip3l, ENSMUSG00000098365, Sorbs3, Gm49417, Gm4240, Reep4, Xpo7, Gm49164, Zc3h13, 1700108F19Rik, Gm49003, Diaph3, Gm9275, Fbxl3, Mbnl2, Selenop, Ccdc152, Card6, Ttc33, ENSMUSG00000087532, Lifr, Nipbl, Gm48996,
Vps13b, ENSMUSG00000115127, Gm22353, Gm8705, ENSMUSG00000084562, Angpt1, ENSMUSG00000097805, Emc2, Gm10373, Rad21, Deptor, Derl1, Tbc1d31, Tyw2, Trib1, Myc, Tmem71, Slc45a4, ENSMUSG00000099034, ENSMUSG00000115332, Adck5, Gm49413, Rbfox2, Gm49410, Gm49490,
Gm36738, ENSMUSG00000097085, Cby1, Fam227a, Gtpbp1, Tnrc6b, Gm49512, Ep300, ENSMUSG00000103520, ENSMUSG00000080527, ENSMUSG00000116157, Siral2, Ppp6r2, Abcd2, Lrrk2, Slc38a1, Rapgef3, Lmbr1l, 4930578M01Rik, ENSMUSG00000095635, Tmbim6, AU021063, Zfp740, Prr13, ENSMUSG00000052414,
Atf7, Gm4544, Atp5mc2, Mir688, Calcoco1, Tfap4, Vasn, Ubald1, Atf7ip2, Clec16a, Snx29, ENSMUSG00000085732, Cpped1, Mrtfb, Prkdc, Mcm4, Yars2, P2rx6, Lrrc74b, ENSMUSG00000116936, Slc25a1, ENSMUSG00000087556, Cdc45, Ufd1, Klhl24,
Etv5, Gm6630, Gm49514, Bcl6, Gm37419, AU015336, ENSMUSG00000116617, Gm49705, Tnk2, Itgb5, Umps, Gm15829, Slc49a4, Hspbap1, Eaf2, Golgb1, Gm49599, Lrrc58, 4932412D23Rik, Zbtb20, Tigit, ENSMUSG00000095977, Gm25723, Zpld1, ENSMUSG00000102101,
Senp7, Gm15840, Gm26019, Or5h19, Or5h23, 4930453N24Rik, Mir99ahg, Btg3, D16Ertd472e, Mir155hg, Mrpl39, Gm49226, Hemk2, Dop1b, Get1, Sh3bgr, Scaf8, Tmem242, Mpc1, Wdr27, BC002059, Gm6712, Zfp52, Zfp995, Zfp947,
Zfp945, Zfp13, 9530082P21Rik, Elob, Tbl3, Mettl26, Rab11fip3, Pgap6, Gm49983, Crebrf, Rps10, Srpk1, ENSMUSG00000087693, Kctd20, ENSMUSG00000117080, ENSMUSG00000117575, Pim1, Btbd9, Zfp101, Gm20493, Clic1, Gm20442, H2-T24, 9130008F23Rik, Cenpq,
Mmut, ENSMUSG00000089849, Tjap1, Crip3, Trerf1, Ccnd3, Zfp119b, Hdgfl2, Ticam1, Crb3, Slc25a23, Ralbp1, ENSMUSG00000117335, Washc1, Arhgap28, Tgif1, Myl12a, Lpin2, Ypel5, E330032C10Rik, Yipf4, Gm31645, Gm50020, Rasgrp3, Heatr5b,
Gpatch11, Gm49984, Galm, ENSMUSG00000071040, Gm50044, Zfp36l2, ENSMUSG00000117414, Crem, Cul2, Arhgap12, Mkx, ENSMUSG00000117356, Gm50033, Taf4b, Ino80c, Slc25a46, ENSMUSG00000092124, Ercc3, Brd8, Kif20a, Fam53c, 3222401L13Rik, Spry4, ENSMUSG00000118257, ENSMUSG00000085289,
Plac8l1, Dpysl3, Ap3s1, Atg12, Dmxl1, Gm41724, Cep120, Gramd2b, Synpo, Rps14, Oacyl, Gm50119, Gm4402, ENSMUSG00000088659, Me2, Smad7, ENSMUSG00000118294, Pias2, Slc66a2, Gm50404, Ppp6r3, Kmt5b, Vps51, Atg2a, Prdx5,
Fkbp2, Mark2, Atl3, Stx5a, Uqcc3, A430093F15Rik, Gm44859, Gna14, Gm50276, Pcsk5, ENSMUSG00000118047, Gm52981, 2410080I02Rik, Klf9, Smarca2, Rcl1, Uhrf2, Cstf2t, Sgms1, Gm50210, Acta2, Lipa, Pank1, Pcgf5, Cpeb3,
Myof, Fra10ac1, Tbc1d12, Tm9sf3, Frat2, Pi4k2a, Hpse2, Slf2, Lzts2, Sfxn3, Oga, 4930505N22Rik, Taf5, Neurl1a, Gsto1, AA387883, Xpnpep1, Mxi1, ENSMUSG00000097636, Pdcd4, Tcf7l2, ENSMUSG00000118178, Emx2, Emx2os, ENSMUSG00000053117,
Eif3a, Prpf18, Sephs1, Echdc3, Malrd1, Mllt10, ENSMUSG00000086340, Armc3, Otud1, Etl4, Enkur, Thnsl1, Acbd5, Il1rn, Ehmt1, Cacfd1, Gm25541, Gm13421, Tsc1, Mir133c, Urm1, 1700001O22Rik, ENSMUSG00000085742, Mapkap1, Cutal,
Pdcl, Mir181a-2, Zeb2os, ENSMUSG00000098566, Gm13470, Epc2, 1700057H21Rik, Baz2b, Marchf7, Scn2a, Csrnp3, Dcaf17, Mettl8, Wipf1, Chrna1os, Atf2, ENSMUSG00000089015, Plekha3, ENSMUSG00000084101, Tfpi, Slc43a3, Cnot12, Fnbp4, Phf21a, Cry2,
Alkbh3os1, Gm10801, Gm10800, Hipk3, ENSMUSG00000098946, ENSMUSG00000099243, Dnajc24, ENSMUSG00000074981, ENSMUSG00000077480, Bdnf, Slc12a6, ENSMUSG00000096764, Arhgap11a, Gm13976, 4930528P14Rik, Gm13986, Gpr176, Ccdc9b, Nusap1, Oip5, Tyro3, Gm28042, ENSMUSG00000087458, Jmjd7, Frmd5,
Sqor, Gabpb1, ENSMUSG00000098024, Usp8, Ncaph, Ciao1, Tmem127, ENSMUSG00000084628, Gm14011, Snrpb, Gm36967, Zfp133-ps, ENSMUSG00000001768, Kiz, Xrn2, Cst3, Zfp1001, Entpd6, AA387200, Gm14224, Rab5if, 5430405H02Rik, Gm14221, Pkig, ENSMUSG00000087129,
Zmynd8, Gm11468, Atp9a, Taf4, 4921531C22Rik, Osbpl2, Zfp512b, Zfhx4, Zbtb10, A930001A20Rik, Gm43834, Cp, Ect2, 1700125G22Rik, Fndc3b, ENSMUSG00000102369, Skil, Gm12532, 1700017G19Rik, Hspa4l, ENSMUSG00000105258, ENSMUSG00000103012, 4930577N17Rik, 5031434O11Rik, Gm38200,
Mgst2, Maml3, Gm30292, Serp1, Eif2a, ENSMUSG00000106553, Mbnl1, A330015K06Rik, Schip1, Gm37685, Gask1b, Ctso, Map9, Sh3d19, Gm37855, Prcc, Mrpl24, Mef2d, Efna1, Adar, Sprr1a, Kprp, Rorc, Tdrkh, Gm43774,
Psmd4, Mindy1, H4c14, Gm38227, Txnip, ENSMUSG00000087610, Fmo5, Hsd3b1, Hao2, Gm42938, Gm42941, Mab21l3, Vangl1, ENSMUSG00000089916, Sike1, Gm43062, Hipk1, ENSMUSG00000104973, Gm43582, Dram2, Cept1, Lrif1, Gm43746, Cyb561d1, ENSMUSG00000088185,
Gm43435, Amy1, Sass6, Trmt13, Gm43542, 1700061I17Rik, Rwdd3, A530020G20Rik, Gm43607, Gm42777, Arln, 4933405D12Rik, Gm42823, ENSMUSG00000080330, Dapp1, Gtf2b, Pkn2, Gm43646, Gm42708, ENSMUSG00000104903, Clca3a1, Spata1, Gng5, Rpf1, ENSMUSG00000106515,
Gm26456, Ankrd13c, Srsf11, Lrrc40, Gm43362, Plag1, Chchd7, ENSMUSG00000085558, Trp53inp1, Ccne2, Virma, Atp6v0d2, Ccnc, Pnrc1, Akirin2, Tpm2, Gba2, Rgp1, Rnf38, Zbtb5, 1700055D18Rik, Xpa, Msantd3, Baat, Abca1,
Slc44a1, Pakap, Cdc26, 8030451A03Rik, Gm11216, ENSMUSG00000081890, Zdhhc21, Wincr1, Gm12607, E130102H24Rik, Pde4b, Mier1, Slc35d1, Coa7, Tut4, Kti12, 8030443G20Rik, Nrdc, Eps15, Gm12951, Mast2, Urod, Hectd3, ENSMUSG00000095676, ENSMUSG00000094405,
Dmap1, Slc6a9, Kdm4a, Hivep3, Zfp69, Cap1, ENSMUSG00000087307, Pef1, Rcc1, Atp5if1, Dnajc8, Smpdl3b, Nr0b2, Pigv, Pdik1l, Tmem50a, Syf2, Il22ra1, Id3, Ece1, Capzb, Mir7020, Rcc2, Szrd1, Cplane2,
Gm13062, Fbxo6, Pik3cd, ENSMUSG00000085097, Camta1, Klhl21, Gm9768, Espn, Tprg1l, Ttll10, Pex1, Rbm48, ENSMUSG00000105864, Cdk14, Steap2, Gm42675, Rsbn1l, A630072M18Rik, Psmc2, Dnajc2, ENSMUSG00000106269, Abcb8, Nub1, Prkag2, Rbm33,
Gm43386, Mir1960, Slc5a6, Atraid, Slc4a1ap, Supt7l, Mir3473e, Gm10463, Gm43312, Gm43852, Mir3097, Slc2a9, Gm42528, Cc2d2a, Gm43829, Gm43176, Pi4k2b, Gm17977, Klf3, Tmem156, Rpl9, Smim14, Gm43552, ENSMUSG00000107195, ENSMUSG00000106768,
Limch1, ENSMUSG00000106735, Scfd2, Cep135, Tecrl, Cenpc1, Ythdc1, Utp3, Rufy3, Grsf1, Adamts3, Cxcl5, Gm43086, Cxcl1, Mthfd2l, Epgn, Gm19619, Shroom3, 2010109A12Rik, Ccni, Ccng2, ENSMUSG00000094471, Mrpl1, ENSMUSG00000104955, Bmp2k,
Gm11111, ENSMUSG00000067101, ENSMUSG00000089809, Spp1, Gbp11, Ccdc18, Tmed5, Vmn2r-ps21, Acacb, Oasl1, Gm13822, ENSMUSG00000094377, ENSMUSG00000086849, Rplp0, Fam216a, Gpn3, Anapc7, Anapc5, AI480526, Mlxip, Gm15747, Rilpl2, Dhx37, Gm43752, Aacs,
Nupr2, Rcc1l, B230377A18Rik, Bcl7b, Orai2, Mospd3, ENSMUSG00000105408, Spacdr, Cops6, Ap4m1, Mcm7, Get4, Gpr146, Mafk, Mad1l1, Wipi2, Tnrc18, Ccz1, Trrap, Pomp, Gm15409, ENSMUSG00000108207, Gm15411, Gm42556, Gm43129,
Bet1, Gm26814, Pon3, Pdk4, Thsd7a, Samtor, Foxp2, Gm44039, Gm42583, Ing3, Pot1a, Gcc1, Gm43029, Lncpint, Exoc4, Cald1, Gm14547, Tmem140, Cnot4, Zc3hav1l, Rab19, ENSMUSG00000104326, Or2f2, Tpk1, Rny3,
Zfp282, Zfp212, Gm7932, Aoc1l3, ENSMUSG00000108236, Hibadh, ENSMUSG00000108060, Gars1, Tigd2, Gm35386, Gm31520, Gng12, ENSMUSG00000053442, Igkv1-35, Eif2ak3, Rmnd5a, Gm29438, Rnf181, Gm20536, Gm43890, ENSMUSG00000101655, Mxd1, Gm44418, Cnbp, ENSMUSG00000107798,
Abtb1, Gm15612, Klf15, Gm45217, ENSMUSG00000097462, Eogt, Mitf, Gm33201, Crbn, ENSMUSG00000098674, Mtmr14, Brpf1, Gm43935, Brk1, Gm43912, Hrh1, Vgll4, Hnrnpf, ENSMUSG00000042087, Adipor2, Wnt5b, Gm5112, C1ra, Spsb2, Ptms,
ENSMUSG00000055818, ENSMUSG00000079295, 2310001H17Rik, Gm47861, Tmem52b, Dusp16, Crebl2, Gpr19, 2810454H06Rik, Atf7ip, Gm44140, H4c16, Gm43969, Art4, Mgst1, Pyroxd1, ENSMUSG00000088867, Mrps35, Etfbkmt, Amn1, Leng1, Gm15929, Brsk1, Zfp524, Fiz1,
Gm44973, Vmn1r-ps68, Zfp128, Gm45409, Ccdc61, Rtn2, Ppp1r37, Relb, Cic, Pafah1b3, Lipe, Dmac2, Hnrnpul1, ENSMUSG00000090467, Zfp607a, Hnrnpl, Gm10648, Map4k1, Eif3k, Zfp74, ENSMUSG00000063623, Zfp146, Gm5113, Rbm42, ENSMUSG00000093153,
AW146154, Gm20449, 2610021A01Rik, Zfp975, Zfp936, Myh14, Akt1s1, Tbc1d17, Mir707, Rras, Plekha4, Ppp1r15a, Dbp, Klf13, ENSMUSG00000109039, 4833412C05Rik, Fam169b, ENSMUSG00000086628, Gm26729, Sema4b, Unc45a, Wdr73, Alpk3, Platr32, Rps17,
Whamm, Mesd, Gm49493, Gm26981, Kctd14, Rsf1, Aamdc, Lrrc51, Gm45312, Art5, Or55b3, Trim34a, Trim12c, Mrpl17, Nlrp10, Rpl27a, Wee1, Sbf2, Gm21123, Mical2, Gm45615, Copb1, Pdzd9, ENSMUSG00000108935, Eef2k,
Gm45047, Tnrc6a, Il4ra, Sgf29, 2510046G10Rik, Maz, Sephs2, Gm44729, Rnf40, Cfap119, Gm21974, Vkorc1, Nsmce4a, Dhx32, Gm45613, Bet1l, Ric8a, Gm45785, Tspan4, Mob2, Nap1l4, Insr, 4833411C07Rik, ENSMUSG00000109291, ENSMUSG00000096957,
Ing1, ENSMUSG00000109995, Gm45680, Vps36, Letm2, ENSMUSG00000043794, Rnf122, Pofut3, Tex15, Leprotl1, Saraf, Dusp4, Mtus1, Frg1, Gm8575, ENSMUSG00000074357, Cdkn2aip, Spata4, ENSMUSG00000089708, Gm45650, Gm16178, ENSMUSG00000110157, Psd3, Ints10, Zfp963,
Isyna1, Mrpl34, Calr3, Tmem38a, Gm45791, Hmgxb4, ENSMUSG00000110429, Gm38270, Prmt9, Lsm6, Gm8077, Gypa, Dnajb1, Gm26887, Zswim4, Junb, N4bp1, ENSMUSG00000098434, Aktip, Mmp2, Amfr, Bbs2, Nup93, Gm15890, Cfap20,
Dync1li2, ENSMUSG00000110630, Gfod2, Dpep2, Nfat5, Txnl4b, Dhx38, Il34, ENSMUSG00000085068, Glg1, Rfwd3, ENSMUSG00000089723, Maf, Gm45747, Gm17786, Banp, Gm27011, Spg7, Trim67, Gm31718, Gm10722, Gm11168, Gm10720, Gm10717, Casp12,
Mmp10, Trpc6, Maml2, Fam76b, Cwc15, Kdm4d, Zfp426, Fbxl12, Ubl5, Mrpl4, Cdkn2d, Ilf3, Ecsit, 1810064F22Rik, Septin7, Vps26b, Ncapd3, Gm27163, ENSMUSG00000066771, Gm47963, Vwa5a, ENSMUSG00000096114, Tbcel, Rnf26, Gm26737,
Gm49380, Ift46, Ttc36, Sidt2, ENSMUSG00000074373, Rexo2, Usp28, Plet1os, Fdxacb1, Cfap68, Gm6980, 4930550C14Rik, ENSMUSG00000097111, Lingo1, Ubl7, Gm49334, Gm17853, Rplp1, Gm36033, Parp16, Clpx, Ciao2a, Snx1, Fbxl22, Rora,
Anxa2, Gcnt3, Gm47233, Myo1e, Gm37663, Gm7265, Ccpg1, Pierce2, Atosa, Lysmd2, Lrrc1, Cilk1, Slc17a5, 4930554C24Rik, Ibtk, ENSMUSG00000103715, Gm38230, Snx14, Zfp949, Plscr2, ENSMUSG00000101357, Gm24200, Gm5370, Gm16127, Tfdp2,
ENSMUSG00000100522, Slc25a36, Gm25607, Pik3cb, Il20rb, Msl2, Gm37314, Bfsp2, Ackr4, Atp2c1, Cish, Mon1a, Klhdc8b, Ccdc71, Usp19, Impdh2, Arih2, Cmtm6, Tgfbr2, Gm33460, Plcd1, Xirp1, Gm47064, Gm26797, Lars2,
Fyco1, ENSMUSG00000110834, Wdr45, Gm45208, Xk, Cul4b, Eola1, Tafazzin, Dnase1l1, Dkc1, ENSMUSG00000083444, Gm24812, Klhl15, Eda2r, Igbp1, Phka1, 5530601H04Rik, 2810403D21Rik, Armcx3, Tceal9, Tceal1, Tbc1d8b, Rbm41, Maged2, Gm15726,
Rb1cc1, ENSMUSG00000090031, ENSMUSG00000097797, ENSMUSG00000086195, Vcpip1, Gm39590, Sgk3, ENSMUSG00000083422, ENSMUSG00000094979, ENSMUSG00000088585, Sulf1, Eya1, Eloc, D030040B21Rik, Ly96, Mcm3, Gm20587, Paqr8, Efhc1, Tmem14a, Mir30a, Sdhaf4, ENSMUSG00000102495, Lmbrd1, Adgrb3,
ENSMUSG00000080625, Ptp4a1, Gm23032, Mir6896, ENSMUSG00000101223, Fam168b, Mir6898, ENSMUSG00000086064, Unc50, Coa5, Cnot11, Gm16894, Mrps9, Fhl2, Lrtm3, Tex30, Gm28893, Gulp1, Col3a1, ENSMUSG00000105211, Col5a2, Gm28906, Slc40a1, 9330175M20Rik, Gm17767,
Myo1b, Gm31812, Nab1, Osgepl1, Ccdc150, Mob4, Orc2, Gm15834, Ndufb3, Hycc2, Trak2, Stradb, Sumo1, Gm37977, ENSMUSG00000103215, ENSMUSG00000089546, Gm20342, Eef1b2, Ndufs1, Fastkd2, Mdh1b, Gm13754, ENSMUSG00000044689, Plekhm3, Rpl10a-ps1,
Gm24788, Idh1, Pikfyve, Gm28925, Gm37181, ENSMUSG00000103706, Gm27934, Ikzf2, Bard1, Mreg, ENSMUSG00000093956, ENSMUSG00000093843, Gm18035, Rpl37a, Tns1, Rufy4, Mir1928, Aamp, Pnkd, Ctdsp1, Plcd4, Dnpep, Gm15178, Stk11ip, Gm5257,
Acsl3, Utp14b, Mrpl44, Serpine2, ENSMUSG00000097564, Slc19a3, Krtap28-13, Pde6d, Cops7b, Agap1, ENSMUSG00000101997, Rab17, Ramp1, Per2, Gm19085, Gal3st2c, 4930440C22Rik, Macir, Gm18185, ENSMUSG00000100349, Gm17634, Kdsr, Gm36944, Gm8204, Gm17916,
Clasp1, Rnu4atac, ENSMUSG00000107722, Gm37219, ENSMUSG00000090277, Tmem177, Cfap221, Insig2, Mgat5, Gm38248, Ubxn4, Gm38330, Zp3r, Yod1, Ctse, Mdm4, Gm29257, Snrpe, Gm37949, Lgr6, Elf3, Gm37333, Csrp1, Tmem9, Gm24086,
ENSMUSG00000097448, ENSMUSG00000103953, Gm4258, Gm18553, Aspm, ENSMUSG00000089640, Gm25663, Gm38284, Ptgs2, Ptgs2os, Prg4, Gm29188, Tsen15, ENSMUSG00000079138, Dhx9, Stx6, Gm5532, Gm38038, Tor1aip1, Axdnd1, Fam20b, Gm28693, Angptl1, ENSMUSG00000103325, Gm37578,
Gm37115, 4930523C07Rik, ENSMUSG00000104111, Rc3h1, Cenpl, Dars2, Tnfsf18, Pigc, Gm38304, Dnm3os, Vamp4, Fmo4, ENSMUSG00000092188, Gm16588, Slc19a2, Gm38190, Gm18186, Mpzl1, Gm16565, Gm37856, Gm37469, Pogk, Nuf2, Gm15852, Nos1ap,
Dusp12, Gm26620, Mpz, Sdhc, Klhdc9, Igsf8, Pigm, Dusp23, Or10j2, Or10aa3, Or6k4, Cep170, Gm37106, Gm37706, Hnrnpu, Smyd3, Cdc42bpa, Coq8a, Psen2, Gm31728, Gm37390, Gm38293, Ephx1, Degs1l, Wdr26,
Gm37018, Gm37258, Taf1a, Gm38332, ENSMUSG00000103478, ENSMUSG00000103942, Iars2, Gm37785, Angel2, Atf3, Traf5, Gm26879, A730013G03Rik, Plxna2, Gm37334, Cr1l, Ccdc170, Syne1, ENSMUSG00000096553, Cnksr3, Ust, Gm48743, Gm6150, ENSMUSG00000112146, Gm25682,
Fbxo30, Utrn, Phactr2, Gm47710, Gm7198, Txlnb, Gm20655, ENSMUSG00000091367, Gm18942, Nhsl1, Map3k5, Mtfr2, ENSMUSG00000112397, Gm47843, Vnn3, Gm53002, Stx7, Gm15271, Ccn2, ENSMUSG00000087400, Enpp1, Arhgap18, Hint3, Ncoa7, Hey2,
Gm47693, Nkain2, Gm47700, Trdn, Gm47929, Calhm5, Tspyl4, Col10a1, Nt5dc1, Gm18252, Gm22554, Tube1, Fam229b, Ccn6, Fyn, Traf3ip2os1, Rpf2, ENSMUSG00000065870, Snord3a, Amd1, Cdk19, Wasf1, Cdc40, Zbtb24, Mical1,
Cd164, Sesn1, Afg1l, Snx3, Sec63, ENSMUSG00000111368, Gm34481, Gm47388, Gm35430, Gm47016, Gm48131, Ascc3, Man1a, Gm16998, Gm48053, Fabp7, Lims1, Septin10, Gm53043, Mcu, Micu1, ENSMUSG00000094824, Dnajb12, Vsir, ENSMUSG00000112592,
ENSMUSG00000104762, Eif4ebp2, Tysnd1, Vps26a, Gm47257, Ccar1, Gm26479, Herc4, ENSMUSG00000045391, Dnajc12, Ctnna3, 1110002J07Rik, Gm26576, Reep3, Ado, Rtkn2, Cabcoco1, ENSMUSG00000111941, Mrln, ENSMUSG00000052426, Fam13c, Bicc1, Ipmk, ENSMUSG00000072407, Specc1l,
Cabin1, ENSMUSG00000112789, Pcnt, Col6a1, Gm35721, 1700009J07Rik, Pfkl, Gm30400, Or7a36, 2610008E11Rik, Ptbp1, E130317F20Rik, Arid3a, Abca7, Gpx4, Ndufs7, Gm15124, Gm15123, Abhd17a, Gm29093, Gadd45b, Slc39a3, Sgta, Pias4, Eef2,
Apba3, Mrpl54, Uqcc6, Glt8d2, Txnrd1, Gm38560, Eid3, ENSMUSG00000088270, Washc4, Rfx4, Cry1, Syn3, 1810014B01Rik, ENSMUSG00000056366, Pmch, Ano4, Ikbip, Mir7688, Lta4h, Nr2c1, Gm16155, Tmcc3, Cradd, 2310039L15Rik, 5730420D15Rik,
Gm47667, Gm8633, ENSMUSG00000112647, ENSMUSG00000111923, ENSMUSG00000112544, Gm18409, Cep290, Tmtc3, Rlig1, Mgat4c, Gm48205, Myf6, Pawr, Gm36283, ENSMUSG00000112706, Gm19005, Gm20758, Gm47522, Tmem19, Tspan8, Ptprr, Cnot2, Gm31593, Rab3ip, ENSMUSG00000112627,
Best3, Frs2, Gm47480, Cand1, Helb, Msrb3, Rassf3, Gm35865, Gm36208, Gm30539, Os9, Dctn2, ENSMUSG00000040195, ENSMUSG00000087163, Myo1a, Rdh1, Rdh16f1, Il23a, Smarcc2, Myl6b, Esyt1, Rps26, Suox, Or6c205, Gm9560,
Pla2g3, Morc2a, ENSMUSG00000098948, Slc35e4, Uqcr10, Rhbdd3, Aebp1, H2az2, Gm22123, ENSMUSG00000101316, C1d, Spred2, Rab1a, Slc1a4, Lgalsl, Gm12037, Peli1, Wdpcp, Mdh1, Gm20456, Papolg, ENSMUSG00000084769, Bcl11a, Gm12094, Eml6,
Psme4, Pttg1, Pwwp2a, Rnf145, Lsm11, Gm16170, Tgtp2, Zfp62, Zfp354c, Nhp2, Trappc2b, Ube2b, Gm12204, ENSMUSG00000108218, Skp1, Tcf7, 9530068E07Rik, Uqcrq, Carinh, Lyrm7os, Lyrm7, Slc36a2, Mfap3, Fam114a2, Faxdc2,
Gemin5, Sh3bp5l, Zfp672, Btnl10, Guk1, Pld6, Srebf1, Llgl1, Gm23341, Gm45605, Zswim7, Ttc19, ENSMUSG00000086674, Fbxw10, ENSMUSG00000086677, Gm12294, Mir744, Pfas, Ctc1, Rnf227, Kdm6bos, Sox15, Eif4a1, Tnfsf13, Tnfsfm13,
Tnfsf12, Ctdnep1, Elp5, ENSMUSG00000105100, Gabarap, Gm21988, Rnasek, Pld2, Mink1, Gm12315, Spag7, ENSMUSG00000093858, Derl2, Mis12, ENSMUSG00000084599, P2rx5, Or1e22, Cluh, Gm22771, Srr, Smg6, ENSMUSG00000106179, Slc43a2, Inpp5k, Gm16075,
Rph3al, Dhrs13, Dhrs13os, Spag5, Aldoc, Gm11199, Rab11fip4os1, ENSMUSG00000084969, Ap2b1, Rpl9-ps1, Synrg, Lhx1, Ggnbp2, Znhit3, Ppm1d, Ints2, Gm26439, Mir21a, Vmp1, Ptrh2, Ypel2, Rad51c, ENSMUSG00000096205, ENSMUSG00000098641, ENSMUSG00000104896,
Gm11489, Mtmr4, Supt4a, Gm15893, Msi2, C030037D09Rik, Gm11498, Utp18, Mbtd1, Luc7l3, Rsad1, Pdk2, Slc35b1, Gm29477, Phb1, ENSMUSG00000085578, 4833417C18Rik, Ttll6, Cdk5rap3, D030028A08Rik, Sp2, Arhgap23, Mllt6, Cwc25, B230217C12Rik,
ENSMUSG00000082715, Nr1d1, Cdc6, Krt23, Krtap31-1, ENSMUSG00000087265, Jup, Fkbp10, P3h4, Odad4, Dhx58, Atp6v0a1, Naglu, ENSMUSG00000092762, Tubg2, Ezh1, Vps25, Wnk4, Coa3, Cntd1, Vat1, Rdm1, ENSMUSG00000065767, ENSMUSG00000065251, ENSMUSG00000065944,
Dhx8, Etv4, Rundc3a, Gpatch8, Nmt1, Hexim1, Kansl1, Tlk2, ENSMUSG00000099681, ENSMUSG00000083465, Cyb561, Gm9910, Taco1, ENSMUSG00000085255, Polg2, Pitpnc1, Amz2, ENSMUSG00000086733, 4732490B19Rik, Mtnap1, Vcf1, Cdr2l, Atp5pd, Sphk1, Sec14l1,
Lgals3bp, Rptor, Chmp6, Reno1, ENSMUSG00000086929, Mafg, Csnk1d, Rab40b, Rab10os, 1110002L01Rik, Dtnb, Ncoa1, Gm23167, Apob, Ldah, Gm48075, Gm47391, Gm48792, Rdh14, Gm34637, Mycn, Gm16497, Trib2, ENSMUSG00000097580, Gm48558,
ENSMUSG00000113930, Gm48227, Rock2, Taf1b, Kidins220, ENSMUSG00000113774, Eipr1, Fam110c, ENSMUSG00000112171, Polr1f, ENSMUSG00000089043, ENSMUSG00000105488, Gm48236, 9130015A21Rik, Gm46317, Lrrc72, Etv1, Arl4aos, Scin, Gm17056, Gm47954, ENSMUSG00000077613, Pnpla8, Gm47096, ENSMUSG00000064663,
ENSMUSG00000096214, Cfl2, ENSMUSG00000113209, Ppp2r3c, Prorp, Gemin2, Gm22973, Fbxo33, Fkbp3, Fancm, Mis18bp1, Gm19176, Gm31447, ENSMUSG00000099250, ENSMUSG00000105145, ENSMUSG00000105398, Tmx1, Arid4a, 3110056K07Rik, Tomm20l, Timm9, 2700049A03Rik, Jkamp, ENSMUSG00000106138, Six4,
Hif1a, ENSMUSG00000066457, Gm39473, Mir5101, Gm47218, Pigh, ENSMUSG00000112545, Exd2, Smoc1, Zfyve1, Psen1, Gm47681, Gm47748, Acot3, Gm40474, Ylpm1, ENSMUSG00000113940, Fos, Jdp2, Gm47863, Pomt2, Gm48806, Tshr, Cep128, ENSMUSG00000064412,
Spata7, Ptpn21, Ttc8, 3300002A11Rik, Gm48382, Gm36756, Fbln5, Gm20701, Lyset, Moap1, Gm47167, Btbd7, Serpina11, Yy1, Gm34220, Ppp2r5c, Gm19605, ENSMUSG00000114110, Mark3, Coa8, Bag5, Zfyve21, ENSMUSG00000113088, E330035G20Rik, A530016L24Rik,
Inf2, Akt1, Cdca4, Brf1, Gdi2, Net1, ENSMUSG00000110055, Gm35413, ENSMUSG00000080562, Gm46401, ENSMUSG00000113225, Larp4b, ENSMUSG00000097009, Heatr1, Prl2c3, Ggps1, Arid4b, Gm26645, ENSMUSG00000097806, Gli3, Mplkip, Sugct, Stard3nl, Gm42683, Epdr1,
ENSMUSG00000097951, Zscan26, Nkapl, H2ac13, H2bc13, H3c10, H2ac15, ENSMUSG00000105580, H3c11, H2bc22, H2ac22, ENSMUSG00000106281, ENSMUSG00000105839, Gm11292, Gm11333, ENSMUSG00000113440, ENSMUSG00000104750, H4c8, Gm11335, H2ac10, ENSMUSG00000105109, H3c7, H2bc9, H3c6, H2bc6,
ENSMUSG00000080741, ENSMUSG00000088030, H4c3, H2bc3, H2ac5-ps, ENSMUSG00000106595, H4c1, H3c1, Gm23340, Acot13, Tdp2, Prl3c1, ENSMUSG00000086698, Cdkal1, Gm11365, E2f3, Exoc2, ENSMUSG00000056257, Gm11376, Gmds, ENSMUSG00000113965, Wrnip1, Serpinb1a, Gm6093, Gm47916,
Serpinb6a, Nqo2, Tubb2b, ENSMUSG00000088573, Fars2, Lyrm4, Nrn1, ENSMUSG00000114665, Riok1, Cage1, Bmp6, Gcnt2, ENSMUSG00000114662, Pak1ip1, A730081D07Rik, Nedd9, Gm26877, Gfod1, Ranbp9, Cd83, Gm27007, Gm34276, ENSMUSG00000088189, Gm47455, ENSMUSG00000113987,
Gm22960, Dek, ENSMUSG00000114681, Rnf144b, Zfp169, ENSMUSG00000053181, Spin1, Gm22806, Gadd45g, ENSMUSG00000113737, Rnf44, Mir6944, Ddx46, 1700066J03Rik, Gm47269, Gm5084, Gm48500, 4930486L24Rik, Platr25, Gm47584, Gm47585, Ptch1, Gm47387, Habp4, Slc71a2,
ENSMUSG00000110393, Zfp369, Uqcrb, Ramacl, Gm28557, Rsl1, Zfp595, Zfp58, Gm48095, Gm26844, D030007L05Rik, ENSMUSG00000113796, Ndufs6, Mrpl36, Tppp, Lrrc14b, Zfp72, ENSMUSG00000081816, ENSMUSG00000114554, Polr3g, Mblac2, ENSMUSG00000097793, Gm49223, Gm19139, Tmem167,
Xrcc4, Gm24507, Acot12, 4833422C13Rik, Fam151b, Gm4814, Bhmt, Tbca, Zbed3, Aggf1, F2rl2, Polk, Cert1, Gm48133, Gm5086, Gm48070, Ankra2, Utp15, Btf3, Gm9828, Tnpo1, ENSMUSG00000114414, ENSMUSG00000114282, Bdp1, Marveld2,
Cdk7, Gm29502, Pik3r1, Trappc13, Trim23, Shld3, Ppwd1, Cenpk, Adamts6, Rnf180, Gm48211, ENSMUSG00000114564, Gm28988, Gm31452, ENSMUSG00000093334, Smim15, Elovl7, ENSMUSG00000098836, ENSMUSG00000099323, Setd9-ps, Gm15287, Mtrex, Dhx29, ENSMUSG00000088814, Ndufs4

Transcription factor: Foxl2 (forkhead box L2)
